Pan-microglial cell, Brain
Homo sapiens, CellMarker 2.0

Papers: Invited Review - Understanding cause and effect in Alzheimer's pathophysiology: Implications for clinical trials. Neuropathology and applied neurobiology 2020 (PMID 32643143)
Tissue: Brain
Condition: normal

Marker genes (1):
- AIF1 (allograft inflammatory factor 1): review (PMID 32643143)
